# Fanconi anemia

Organism: Xenopus tropicalis
Source: Alliance of Genome Resources disease annotations
Evidence codes: IEA electronic annotation

A congenital hypoplastic anemia characterized by progressive pancytopenia with bone marrow failure, variable congenital malformations and predisposition to develop hematological or solid tumors. It is a result of a genetic defect in a cluster of proteins responsible for DNA repair.

Associated genes (29):
- brca2 (BRCA2, DNA repair associated): implicated via orthology, IEA based on BRCA2 (Hsa)
- brip1 (BRCA1 interacting DNA helicase 1): implicated via orthology, IEA based on dog-1 (Cel)
- dhx58 (DEXH-box helicase 58): implicated via orthology, IEA based on MPH1 (Sce)
- ercc4 (excision repair cross-complementation group 4): implicated via orthology, IEA based on RAD1 (Sce), xpf-1 (Cel)
- faap100 (FA core complex associated protein 100): implicated via orthology, IEA based on FAAP100 (Hsa)
- fan1 (FANCD2/FANCI-associated nuclease 1): implicated via orthology, IEA based on fan-1 (Cel)
- fanca (FA complementation group A): implicated via orthology, IEA based on FANCA (Hsa), fanca (Dre); IEA based on FANCA (Hsa)
- fancc (FA complementation group C): implicated via orthology, IEA based on FANCC (Hsa)
- fancd2 (FA complementation group D2): implicated via orthology, IEA based on FANCD2 (Hsa), Fancd2 (Dme), fcd-2 (Cel)
- fancg (FA complementation group G): implicated via orthology, IEA based on FANCG (Hsa)
- fanci (FA complementation group I): implicated via orthology, IEA based on FANCI (Hsa)
- fancl (FA complementation group L): implicated via orthology, IEA based on Fancl (Dme), Fancl (Mmu)
- fancm (FA complementation group M): implicated via orthology, IEA based on MPH1 (Sce)
- gstm1 (glutathione S-transferase mu 1): implicated via orthology, IEA based on GSTM1 (Hsa)
- gstt1 (glutathione S-transferase theta 1): implicated via orthology, IEA based on GSTT1 (Hsa)
- ifih1 (interferon induced, with helicase C domain 1): implicated via orthology, IEA based on MPH1 (Sce)
- ifng (interferon gamma): marker via orthology, IEA based on IFNG (Hsa)
- il10 (interleukin 10): marker via orthology, IEA based on IL10 (Hsa)
- LOC100489487 (perforin-1): marker via orthology, IEA based on PRF1 (Hsa)
- LOC100493140 (perforin-1): marker via orthology, IEA based on PRF1 (Hsa)
- LOC100493300 (perforin-1): marker via orthology, IEA based on PRF1 (Hsa)
- LOC101732506 (perforin-1): marker via orthology, IEA based on PRF1 (Hsa)
- prf1 (perforin 1): marker via orthology, IEA based on PRF1 (Hsa)
- prf1.2 (perforin 1 gene 2): marker via orthology, IEA based on PRF1 (Hsa)
- rad51 (RAD51 recombinase): implicated via orthology, IEA based on rad51 (Dre)
- rad51c (RAD51 paralog C): implicated via orthology, IEA based on rad51c (Dre)
- rigi (RNA sensor RIG-I): implicated via orthology, IEA based on MPH1 (Sce)
- tnf (tumor necrosis factor): marker via orthology, IEA based on TNF (Hsa)
- usp1 (ubiquitin specific peptidase 1): implicated via orthology, IEA based on Usp1 (Mmu)

Further genes annotated to more specific terms (10):
- xrcc2 (DNA repair protein XRCC2-like)
- palb2 (partner and localizer of BRCA2)
- slx4 (SLX4 structure-specific endonuclease subunit)
- fance (FA complementation group E)
- rfwd3 (ring finger and WD repeat domain 3)
- ube2t (ubiquitin conjugating enzyme E2T)
- mad2l2 (mitotic arrest deficient 2 like 2)
- brca1 (breast cancer 1)
- fancbl (Fanconi anemia group B protein like)
- fancf (FA complementation group F)

Identifier: DOID:13636
Synonyms: Fanconi's anaemia; Fanconi's anemia; Fanconi anaemia; Fanconi anemias; Fanconi hypoplastic anemia; Fanconi pancytopenia
Parent terms: is a congenital hypoplastic anemia; is a DNA Repair-Deficiency Disorders
Child terms with annotated genes: Fanconi anemia complementation group W (1); Fanconi anemia complementation group S (1); Fanconi anemia complementation group V (1); Fanconi anemia complementation group T (1); Fanconi anemia complementation group L (1); Fanconi anemia complementation group D2 (1); Fanconi anemia complementation group E (1); Fanconi anemia complementation group U (1); Fanconi anemia complementation group G (1); Fanconi anemia complementation group C (1); Fanconi anemia complementation group F (1); Fanconi anemia complementation group D1 (1); Fanconi anemia complementation group R (1); Fanconi anemia complementation group I (1); Fanconi anemia complementation group P (1); Fanconi anemia complementation group Q (1); Fanconi anemia complementation group N (1); Fanconi anemia complementation group A (1); Fanconi anemia complementation group O (1); Fanconi anemia complementation group J (1); Fanconi anemia complementation group B (1)
